Organism: Schizosaccharomyces pombe
Source: Gene Ontology annotations
Aspect: molecular function
Evidence codes: EXP inferred from experiment; IBA biological aspect of ancestor; IEA electronic annotation; IMP mutant phenotype

Genes annotated directly (1):
- ppt1 (para-hydroxybenzoate--polyprenyltransferase Ppt1): enables, IMP PMID:11092853; EXP (part of isoprenoid biosynthetic process) PMID:17069919; IEA; IBA

GO term: 4-hydroxybenzoate polyprenyltransferase activity
Catalysis of the reaction: 4-hydroxybenzoate + an all-trans-polyprenyl diphosphate = a 4-hydroxy-3-all-trans-polyprenylbenzoate + diphosphate.
Identifier: GO:0008412
Synonyms: 4-HB polyprenyltransferase activity; para-hydroxybenzoate transferase activity; para-hydroxybenzoate-polyprenyl diphosphate transferase activity; para-hydroxybenzoate:polyprenyltransferase activity; PHB polyprenyl diphosphate transferase activity
Parent terms: is a prenyltransferase activity
